Organism: Mus musculus
Source: Gene Ontology annotations
Aspect: biological process
Evidence codes: IEA electronic annotation; ISO sequence orthology

Genes annotated directly (3):
- Itgax (integrin alpha X): involved in, IEA; ISO
- Lcn2 (lipocalin 2): involved in, ISO; IEA
- Alox12 (arachidonate 12-lipoxygenase): involved in, ISO; IEA

GO term: positive regulation of endothelial tube morphogenesis
Any process that activates or increases the frequency, rate or extent of endothelial tube morphogenesis.
Identifier: GO:1905956
Synonyms: up regulation of endothelial tube morphogenesis; up-regulation of endothelial tube morphogenesis; upregulation of endothelial tube morphogenesis
Parent terms: is a positive regulation of multicellular organismal process; is a regulation of endothelial tube morphogenesis; is a positive regulation of morphogenesis of an epithelium
Regulates: positively regulates endothelial tube morphogenesis
